Organism: Homo sapiens
Source: Enrichr library Rummagene transcription factors
Set type: gene sets mined from supplementary tables of open-access papers
Resource: https://rummagene.com/

Genes (73):
ABCF3, ADAM30, ANKRD9, AP1M2, ASAP3, ATP2A1, B3GNT4, B9D2, BDH1, BRMS1, BTBD8, CCR4, CDK5R2, COX5B, CRCP, DAAM1, DCAF10, DDC, DNAAF3, DNAH5, DTWD2, EEF1AKMT1, ETFBKMT, ETHE1, EZH1,
FAM81A, FCRL3, FCRL5, FSD1L, GIMAP4, GLDN, GNRH1, GPR180, HLA-DQA1, HLA-DQA2, HSPA12B, KDELR2, KLHDC10, KRT33A, LRRC14, MBL2, MPDU1, MRPS34, MYO1E, NAALAD2, NABP2, NHP2, OR1I1, PACSIN1, PCARE,
PCBP3, PDCD2L, PPP1R11, PRKCD, PRODH2, PSMG3, R3HCC1, RPF2, RUBCN, SCN4A, SERPINB11, SLC37A2, SLC4A7, STAC, TMPRSS4, TPRKB, TRIAP1, TSKS, UROD, WDR81, ZDHHC12, ZFTRAF1, ZSWIM1

Set: PMC4521181-oncsis201520x8.pdf-170-E2F2 E2F2
Study: PMC4521181
